Organism: Homo sapiens
Source: Harmonizome dataset GDSC Cell Line Gene Expression Profiles
Set type: cell line
Association: gene-cell line associations by differential expression of gene across cell lines
Measurement: gene expression by microarray

High expression (115):
CHRNA9, KLRC3, OSGIN2, MAN2B2, STYK1, ZNF7, GABARAPL1, LANCL1, KCNK15, KCNV1, CHST2, SUPT7L, DNAAF11, WNT2, C1RL, TTC27, C1D, NFU1, ERP29, PDGFRL, TESMIN, LRRC23, F8, LOC647070, RORB,
ECEL1, TMEM134, MBD5, SSB, LGSN, CHGB, NDUFS8, PPP1CA, PPP6R3, PRND, MAP3K20, SLC19A3, AP4S1, KDM2A, ZNF334, SNAPC5, ZNF268, CTBS, ZBTB14, IFNGR2, DHRS4, OPLAH, YARS2, ATF6, GTF3C2,
PLTP, CREM, PTP4A1, CPS1, DGUOK, POLD4, RUVBL1, AIP, DMTF1, TMEM41B, INTS8, DCUN1D4, SENP6, TNNI3, IFT52, KMT5B, DYNC2I1, MRPL24, MBTPS1, AGO2, NIT1, TGFBRAP1, AUH, CDKL3, SLC25A23,
DSC1, TAC1, CLUL1, LRPAP1, PF4V1, THADA, SLITRK5, IMMT, FAM168A, GNG11, KLRC4, PPP4R3B, BMP5, CPT1A, DAP3, HBP1, PCOLCE2, PIGV, INSL3, CNOT9, WDR5B, GTF2H5, UNC50, ANKRD7, MAP3K14,
NTS, CETN2, SCG2, NFE2L2, SNUPN, CCN5, DYNC2LI1, BRINP3, TMEM185B, BOLA1, CSNK1G1, CTSZ, LAMA2, PHF20, USP14

Low expression (154):
PRPS1 CPB1 ADGRB3 MRPL28 SULT1C2 ZRSR2P1 TMX2 BAD LILRB2 CLCA1 DYRK1B CYP4F8 LEF1 LILRA1 VHL EPHA4 EHD1 SERPINB13 PDYN PTPRG SEMG1 KDR CCND3 CRHR2 CDK6
H4C5 TRMT9B TBX6 PITPNM3 ALDOAP2 IL37 CACNG1 OSBP MLLT3 GAB2 KIF21B RAPSN HTR4 APOH NRL CSPG4 CD27 BMP2 GLS CCNK CYP2B7P TTN INPP4B PLEKHG3 SULT1B1
NIN KCNN2 SIGLEC1 MAG TJP2 IL20RA PDZK1IP1 SF3B2 FETUB KDM4C GCNT2 CS LRRC14 TM4SF20 GALNT4 F9 SAMD9 MCF2 RANGAP1 IGF2-AS GRK5 RELA PRDM9 CACNG2 SLC28A1
SEPTIN9 POU4F2 MAP4K1 SLC4A4 ITGB3 ZNF639 SCN1A HBB CELP ATP8B4 ZNF674 CLCA2 MTNR1A ERAP2 CD3D HEYL SET MAP2K1 PRKACA SNTG1 ZFPM2 ITGBL1 CLEC2D TENT5C HTR2B
RHOBTB2 ARFGAP2 COL19A1 HTR7P1 MFNG HCN2 HDAC11 LILRB4 PAQR4 NEDD9 S100B DHX35 KCNK10 FH PRM1 VENTXP1 MMP20 BRMS1 ABCA8 CCDC28B TAB1 IL18RAP OR7E24 AKAP5 PAX5
FST MED15 DIRAS2 AICDA PLEKHJ1 SSRP1 NHERF2 TRIM3 PTGFR COX7A1 CSF1 ZAP70 DCSTAMP RGS1 MORC1 STMN2 GSTA3 SND1 MEPE SHH IL12B HSD3B2 TAS2R3 CCDC82 SIT1
TNF DEFA6 PHLPP1 PURG

Gene list: NCI-H23
